# PANC-08-13

Organism: Homo sapiens
Source: Harmonizome dataset COSMIC Cell Line Gene Mutation Profiles
Set type: cell line
Association: gene-cell line associations by mutation of gene in cell line
Measurement: gene mutation by data aggregation

Genes (458):
ABCA6, ABCC9, ACAD9, ACE, ACSM2B, ACSM4, ADAM22, ADAM9, ADGRB3, AGRN, AHI1, AHNAK2, AHR, AIM2, AK8, AKAP6, ALKAL2, ALOX5, AMN1, ANAPC1, ANKAR, ANKRD30B, ANKRD36, ANKRD36BP1, ANO7,
ANTKMT, AP2A2, AP3B1, APC2, ARAP2, ARFGAP1, ARFGEF3, ARHGAP10, ARHGAP19, ARHGAP32, ARHGDIG, ARMC9, ARNT2, ARSI, ASXL3, ATF2, ATG4A, ATG4D, ATM, ATP13A2, B3GNT8, BAIAP2L1, BCAS2, BET1L, BHMT,
BLTP2, BRD2, BRINP2, BRWD1, CA2, CACNA1S, CACNA2D4, CADPS, CALB1, CARD17P, CASZ1, CATSPERG, CBFA2T2, CCDC144A, CCL2, CDC20, CDH10, CDK5R1, CDRT15, CDSN, CEP192, CEP290, CHD1, CHKA, CHMP1B,
CHTOP, CIAO3, CLASRP, CLRN2, CLSTN1, CNTNAP5, COL11A1, COL22A1, COL5A1, COL7A1, CORO7, CPT1A, CR1, CREB3L3, CREBBP, CSF2RB, CSMD3, CTCFL, CTNNA2, CYB5R4, CYP11A1, CYP3A4, DAAM2, DAGLB, DAXX,
DCAF4L2, DCT, DCUN1D4, DDX46, DENND5B, DET1, DEUP1, DGKG, DHX35, DHX8, DIAPH3, DIP2C, DLG2, DLG5, DLGAP5, DMD, DNAH11, DNAH14, DNAH17, DOCK8, DRD2, DZIP3, EBI3, EFEMP1, EIF4H,
EIPR1, EPC2, EPHB1, EPPIN, ERCC2, ESCO1, EVC2, EXOC7, EXOSC8, F10, F5, F9, FAM135B, FAM184A, FASTKD3, FBN1, FLG, FMN2, FMO5, FMR1, FN1, FNDC3B, FNIP1, FXYD6, GARIN3,
GARNL3, GCNT4, GIGYF2, GLI1, GLI3, GPR137, GPX4, GPX6, GREB1L, GRIA3, HARBI1, HBS1L, HEY1, HHAT, HLA-B, HMBS, HMCN1, HPS5, HTR1A, ICA1L, ICE1, IER5, IFT140, IFT172, IGSF21,
ING5, INO80, INO80D, INTS9, IQCJ, IQCJ-SCHIP1, ITGA4, ITGB3, ITGB6, ITPKB, JUP, KCNV1, KCTD15, KDM4E, KIAA1671, KIF21A, KIF26A, KIF26B, KIR2DL1, KIR2DL3, KLHDC8A, KLHL32, KLRC2, KLRC3, KMT2C,
KRAS, KRR1, KRT27, KRT6A, KRTAP4-8, KY, LCN6, LILRB4, LIPM, LMBR1L, LRATD1, LRIT3, LRP1B, LRP8, LRRC18, LRRC53, LRRC69, LRRK2, LRRTM1, MAGEC3, MAGEE1, MAGI3, MAP2, MAP7, MAPK8IP3,
MARF1, MDGA2, MDN1, METRNL, MGRN1, MMP16, MMRN1, MOXD1, MTF1, MTFR1, MTFR1L, MTHFD2, MTRF1L, MTRR, MUC12, MUC15, MUC16, MUC2, MUC4, MXRA5, MYH10, MYL4, MYO10, NAALAD2, NANP,
NCAM1, NCF4, NCR3LG1, NEB, NFIA, NFKB2, NID2, NIPBL, NLRC4, NLRP10, NMB, NME8, NMNAT2, NOMO3, NOP56, NOVA1, NOX5, NPLOC4, NPY1R, NR1I2, NRROS, NXPE3, OR10C1, OR14I1, OR1A1,
OR1B1, OR2AE1, OR2G2, OR2L13, OR2W3, OR4B1, OR4Q3, OR5D13, OR5F1, OR5H14, OR5J2, OR5T1, OR6Q1, OR8B3, OR8K1, OR9I1, OTP, OVCH1, PADI3, PALM3, PAPPA, PARP14, PCDH15, PCDH17, PCDHB10,
PCDHB2, PCDHGA1, PCDHGA8, PCF11, PCLO, PCYOX1, PDZRN3, PEAK1, PHF3, PIP5K1B, PKIA, POLD4, POLR2A, PPARA, PPP1R15B, PREX2, PRKACG, PRKD1, PRKX, PRPF40B, PRUNE2, PSMC1, PSME4, PTPN18, PTPRZ1,
PTX4, PUS7L, PXDN, PXDNL, QRFPR, R3HDM1, RABGAP1L, RAD51AP1, RAD54B, RAD54L, RAG1, RANBP2, RAPH1, RBMS3, RGS17, RHOT1, RHPN2, ROCK1, RREB1, RSPO2, RTTN, RUNX1T1, SAA2, SAMD15, SAMD9,
SAMD9L, SCN11A, SEMA6D, SERPINE1, SETD1A, SH3RF2, SHANK2, SHROOM1, SI, SIDT1, SKIC3, SLC28A3, SLC3A1, SLC45A1, SLC4A3, SLC6A15, SLC71A3P, SLCO1C1, SLCO3A1, SLCO5A1, SMAD4, SMAD9, SMG1, SMURF2, SNCAIP,
SNX14, SOX5, SOX6, SPAST, SPEF2, SPON2, SQLE, SRCAP, SRRM2, ST7L, STK11, STK33, STON2, STXBP5L, SUMF1, SYCP2, SYNE2, SYNJ2, SYTL3, TAGLN2, TBC1D15, TBC1D8, TBC1D9, TDRD9, TET2,
TFAP2D, THOC5, TIAM2, TKTL2, TLE6, TMEM132D, TMEM63B, TMPO, TNFRSF8, TRAPPC2B, TREM2, TRIO, TRPA1, TTLL3, TTLL7, TTN, TTR, U2SURP, UBA7, UBE4A, UBR4, UBXN7, USP44, UST, UTP3,
VCL, VPS13A, VWF, WDR17, WDR64, WIPF2, WRNIP1, XIRP2, ZBTB10, ZBTB16, ZBTB41, ZC3H18, ZFAT, ZFHX4, ZG16, ZNF148, ZNF273, ZNF28, ZNF292, ZNF366, ZNF44, ZNF451, ZNF568, ZNF677, ZNF770,
ZNF788P, ZNF804B, ZNF835, ZNF93, ZNG1A, ZSCAN20, ZSCAN4, ZSCAN5B
